ZNF282 (zinc finger protein 282)
Homo sapiens, ChEA3 tissue library, hematopoietic

Content: genes co-expressed with the factor in samples of this tissue

Co-expressed genes (300):
LEMD2, EDDM3B, SLC9B1P2, MTCO2P4, GGT4P, GS1-309P15.3, RP11-106E7.1, TM6SF2, ASB1, CNIH2, ZNF646P1, PRR35, DDRGK1, RP11-10K17.3, AC027612.4, RP11-321E2.12, RP11-341D18.5, RP11-667M19.1, ENTPD7, SLC4A2, RPL22P22, KHSRP, RPL35AP31, TRAF7, TMUB1,
NELFB, SF3A2, RP11-312J18.3, SCAF1, PRRC2A, MAZ, RP11-173A8.2, HMGA1, VARS1, ZNF598, RP4-633I8.3, HNRNPUL2-BSCL2, EEF2, RPS2, ATXN2L, ZNF768, POLR1B, DGCR2, DCAF15, TRIM28, FBXL19, CCDC106, SCRIB, HNRNPL, ERF,
LONP1, ZNF777, PSMD3, USP20, PTBP1, DVL1, AC079776.4, NACC1, ATAD3A, BAG6, SH3BP5L, TTLL12, EIF4H, KDM5C, SDF4, CTA-963H5.5, MTA1, PKN1, SMG5, FDXR, ACTR1B, SENP3, ESRRA, ELK1, ACTN4,
RER1, HIRA, RAC3, H2AX, U2AF2, GJD3, ARHGEF2, UBE2S, UBE2M, DAZAP1, PIEZO1, NOL6, LMNB2, TELO2, FBH1, GANAB, ARHGDIA, SCYL1, PCYT2, AKT1, PPP6R1, GNB2, RALY, AGAP5, SLC19A1,
NDOR1, PRR12, MTA2, SLC39A1, ANAPC2, INTS1, ZBTB12, UBR4, HNRNPUL1, RAB3GAP1, CEP131, MGAT4B, PPP1R14BP3, SEPTIN5, CAPN15, ATP1A1, AFG2B, NEURL4, ECI1, RAB40A, LRP5, RBM42, YKT6, TSC22D4, SND1,
EIF4G1, AKT3, CSNK1G2, OPLAH, ABHD16B, SREBF2, SART1, PRPF19, PGAP6, CARM1, SLC52A2, RAVER1, ADAT3, ATXN7L3, LRFN4, C14orf93, EIF5A, LRRC59, ILF3, MTSS2, GRK6, PFKL, ZNF787, TAOK2, ZNF865,
KLF16, HDGF, MAFK, USP5, NFKBIL1, UBALD1, YDJC, TENT2, DNM2, SREBF1, PHRF1, RP11-159H22.1, AP1S1, RP11-805F19.4, SEC61A1, ESYT1, DDX54, HSF1, SBF1, RP11-343C2.11, INO80E, CENPB, SNAPC2, MPRIPP1, SESN2,
PYCR2, CTU1, APH1A, HYOU1, ARFGAP1, NOP9, SNTA1, HMGA1P1, TMEM250, TNRC18, SURF4, MAP2K2, CLUH, IRAK1, RAB35, FASN, CDC34, PCNX3, RAB40C, CIC, UNC13D, PTGES2, SPINDOC, HCFC1, SYMPK,
CDT1, REXO1, CNOT3, LMNB1, UPF1, RP11-732A19.1, SLC1A5, SLC25A1, EIF3B, CLPTM1, RP11-958N24.1, KIFC1, DNAJC5, TIPRL, DGKZ, ARVCF, HSPBP1, EGLN2, CTPS1, LYL1, INPPL1, AJM1, TMEM129, SLC39A7, RCC2,
FURIN, EIF4A1, TTBK1, TLE5, FSCN1, BOP1, CTC-512J14.1, AP3D1, NSMF, CCAR2, CIR1P2, SELENOO, NFE2L1, CHPF2, VAT1, PYCR1, LTBP4, LRRC20, TMEM259, PCSK4, TMEM102, GSK3A, CTXN1, NCOR2, RPL26,
ICAM5, ITPKA, NOP53, SBNO2, CLTB, CTC-360G5.8, PKMYT1, G6PD, MAF1, FZD9, SSBP4, NPM3, MYH9, RPL22P11, ABHD17A, MAP7D1, NUP210, BTBD2, FZR1, RECQL4, ATN1, ZDHHC8, ZNF653, WDR5, GRK2,
NUCB1, MCM2, GOLGA2P7, NHLRC4, UBTF, SLC7A5, FAM78A, CHTF8, NOC2L, CBARP, DOT1L, RPL28, PBX2, CALM3, ZNF316, MAST2, SF3A1, PPP1R9B, GNB1, MARK2, LMF2, RPL7A, ZBED10P, CHERP, WDTC1
